Skin laceration
Homo sapiens, Human Phenotype Ontology gene annotations

An injury in which skin and underlying tissues are cut or torn.

Identifier: HP:6001125
Parent terms: is a Localized skin lesion

Genes with this phenotype in their diseases (2):
- ADAMTS2 (ADAM metallopeptidase with thrombospondin type 1 motif 2): Dermatosparaxis Ehlers-Danlos syndrome (ORPHA:1901, very frequent)
- ADAMTSL2 (ADAMTS like 2): Dermatosparaxis Ehlers-Danlos syndrome (ORPHA:1901, very frequent)
